Organism: Rattus norvegicus
Source: Gene Ontology annotations
Aspect: biological process
Evidence codes: IEA electronic annotation; ISO sequence orthology

Genes annotated directly (1):
- Aldh18a1 (aldehyde dehydrogenase 18 family, member A1): involved in, IEA; ISO

GO term: L-ornithine biosynthetic process
The chemical reactions and pathways resulting in the formation of ornithine, an amino acid only rarely found in proteins, but which is important in living organisms as an intermediate in the reactions of the urea cycle and in arginine biosynthesis.
Identifier: GO:0006592
Synonyms: ornithine anabolism; ornithine biosynthesis; ornithine formation; ornithine synthesis
Parent terms: is a ornithine metabolic process; is a amino acid biosynthetic process; is a non-proteinogenic amino acid biosynthetic process
